Regulatory T(Treg) cell, Esophagus
Homo sapiens, CellMarker 2.0

Cell Ontology: CL:0000815
Papers: Single-cell RNA sequencing identifies inflammatory tissue T cells in eosinophilic esophagitis. The Journal of clinical investigation 2019 (PMID 30958799)
Tissue: Esophagus
Condition: normal

Marker genes (8):
- IL10 (interleukin 10): reported as IL-10; experiment (PMID 30958799)
- IFNG (interferon gamma): experiment (PMID 30958799)
- FOXP3 (forkhead box P3): experiment (PMID 30958799)
- MAF (MAF bZIP transcription factor): experiment (PMID 30958799)
- CD4 (CD4 molecule): experiment (PMID 30958799)
- CD40LG (CD40 ligand): reported as CD154; experiment (PMID 30958799)
- CTLA4 (cytotoxic T-lymphocyte associated protein 4): reported as CTLA-4; experiment (PMID 30958799)
- IL17A (interleukin 17A): experiment (PMID 30958799)
